Organism: Mus musculus
Source: miEAA, GO Annotations indirect mature

microRNAs (7):
mmu-miR-452-5p, mmu-miR-325-3p, mmu-miR-466q, mmu-miR-467f, mmu-miR-669c-3p, mmu-miR-466f-3p, mmu-miR-137-3p

microRNA set: maturation of 5.8S rRNA from tricistronic rRNA transcript (SSU-rRNA, 5.8S rRNA, LSU-rRNA) (GO:0000466)
